Relations of Homo sapiens TIE1 in MSigDB transcription factor motif sets, through Pathway Commons

TIE1 has its expression controlled by ELF1; ELK1; MAZ; NR3C1; PAX4; PGR; SPI1; STAT5A.